Organism: Caenorhabditis elegans
Source: WormEnrichr library GO Biological Process 2018
Set type: genes annotated to a Gene Ontology biological process

Genes (35):
- acy-4 (adenylate cyclase)
- daf-11 (Receptor-type guanylate cyclase daf-11;guanylate cyclase)
- gcy-1 (Receptor-type guanylate cyclase gcy-1)
- gcy-11 (Receptor-type guanylate cyclase gcy-11)
- gcy-12 (Receptor-type guanylate cyclase gcy-12)
- gcy-13 (Receptor-type guanylate cyclase gcy-13)
- gcy-14 (Receptor-type guanylate cyclase gcy-14)
- gcy-15 (Receptor-type guanylate cyclase gcy-15)
- gcy-17 (Receptor-type guanylate cyclase gcy-17)
- gcy-18 (Receptor-type guanylate cyclase gcy-18)
- gcy-19 (Guanylate cyclase)
- gcy-2 (pseudo)
- gcy-20 (Receptor-type guanylate cyclase gcy-20)
- gcy-21 (Receptor-type guanylate cyclase gcy-21)
- gcy-22 (Receptor-type guanylate cyclase gcy-22)
- gcy-23 (Receptor-type guanylate cyclase gcy-23)
- gcy-25 (Receptor-type guanylate cyclase gcy-25)
- gcy-27 (Receptor-type guanylate cyclase gcy-27)
- gcy-28 (Receptor-type guanylate cyclase gcy-28)
- gcy-29 (Receptor-type guanylate cyclase gcy-29)
- gcy-3 (Guanylate cyclase;Receptor-type guanylate cyclase gcy-3)
- gcy-4 (Receptor-type guanylate cyclase gcy-4)
- gcy-5 (Receptor-type guanylate cyclase gcy-5)
- gcy-6 (Receptor-type guanylate cyclase gcy-6)
- gcy-7 (Guanylate cyclase;Receptor-type guanylate cyclase gcy-7)
- gcy-8 (Receptor-type guanylate cyclase gcy-8)
- gcy-9 (Receptor-type guanylate cyclase gcy-9)
- gmps-1 (putative GMP synthase)
- ndx-4 (Bis(5'-nucleosyl)-tetraphosphatase)
- odr-1 (guanylate cyclase)
- pps-1 (Sulfate adenylyltransferase)
- T05G5.5 (Dephospho-CoA kinase)
- T22D1.3 (CBS domain-containing protein;Inosine-5'-monophosphate dehydrogenase)
- vha-10 (putative V-type proton ATPase subunit G)
- Y65B4A.8 (Cytidyltransferase-like domain-containing protein)

Set: purine ribonucleotide biosynthetic process (GO:0009152)
